microRNA set: ERVMER34-1
Species: Homo sapiens
Database: miEAA, miRTarBase mature

microRNAs (59):
- hsa-miR-367-5p
- hsa-miR-1304-3p
- hsa-miR-218-5p
- hsa-miR-6890-5p
- hsa-miR-2052
- hsa-miR-3663-5p
- hsa-miR-6801-5p
- hsa-miR-411-5p
- hsa-miR-4755-3p
- hsa-miR-19b-1-5p
- hsa-miR-452-3p
- hsa-miR-6855-5p
- hsa-miR-5587-5p
- hsa-miR-6501-5p
- hsa-miR-1306-3p
- hsa-miR-3664-5p
- hsa-miR-4639-3p
- hsa-miR-5001-3p
- hsa-miR-5010-3p
- hsa-miR-3972
- hsa-miR-19b-2-5p
- hsa-miR-6832-5p
- hsa-miR-4715-3p
- hsa-miR-129-5p
- hsa-miR-147a
- hsa-miR-2113
- hsa-miR-6843-3p
- hsa-miR-519e-5p
- hsa-miR-1202
- hsa-miR-519d-5p
- hsa-miR-6894-3p
- hsa-miR-3170
- hsa-miR-574-5p
- hsa-miR-1285-5p
- hsa-miR-744-3p
- hsa-miR-4776-3p
- hsa-miR-636
- hsa-miR-3064-3p
- hsa-miR-216a-5p
- hsa-miR-378a-5p
- hsa-miR-3155a
- hsa-miR-5695
- hsa-miR-6131
- hsa-miR-3155b
- hsa-miR-6867-5p
- hsa-miR-6848-3p
- hsa-miR-6794-3p
- hsa-miR-4423-5p
- hsa-miR-193b-5p
- hsa-miR-1267
- hsa-miR-4763-5p
- hsa-miR-19a-5p
- hsa-miR-5006-5p
- hsa-miR-6821-3p
- hsa-miR-4455
- hsa-miR-6818-5p
- hsa-miR-6790-3p
- hsa-miR-515-5p
- hsa-miR-484
